# slc17a6b

Organism: Danio rerio
Source: FishEnrichr library GO Biological Process 2018
Set type: genes annotated to a Gene Ontology biological process

Genes (35):
- chrna1 (cholinergic receptor nicotinic alpha 1 subunit)
- chrna10a (cholinergic receptor, nicotinic, alpha 10a)
- chrna3 (cholinergic receptor, nicotinic, alpha 3)
- chrna5 (cholinergic receptor, nicotinic, alpha 5)
- chrna6 (cholinergic receptor, nicotinic, alpha 6)
- chrna7a (cholinergic receptor nicotinic alpha 7 subunit)
- chrna9a (cholinergic receptor, nicotinic, alpha 9a)
- chrnb3a (cholinergic receptor nicotinic beta 3 subunit a)
- chrnb3b (cholinergic receptor nicotinic beta 3 subunit b)
- chrnd (cholinergic receptor nicotinic delta subunit)
- chrne (cholinergic receptor, nicotinic, epsilon)
- chrng (cholinergic receptor, nicotinic, gamma)
- cnga2a (cyclic nucleotide gated channel subunit alpha 2a)
- gabra1 (gamma-aminobutyric acid type A receptor subunit alpha1)
- gabra3 (gamma-aminobutyric acid type A receptor subunit alpha3)
- gabra4 (gamma-aminobutyric acid type A receptor subunit alpha4)
- gabra5 (gamma-aminobutyric acid type A receptor subunit alpha5)
- gabrp (gamma-aminobutyric acid type A receptor subunit pi)
- gabrr3a (gamma-aminobutyric acid type A receptor subunit rho3a)
- gabrz (gamma-aminobutyric acid type A receptor subunit zeta)
- htr3a (5-hydroxytryptamine receptor 3A)
- htr3b (5-hydroxytryptamine receptor 3B)
- LOC101882451 (neuronal acetylcholine receptor subunit alpha-7)
- panx2 (pannexin 2)
- panx3 (pannexin 3)
- si:ch1073-513e17
- si:ch211-256e16
- si:ch211-39a7
- slc17a6a (solute carrier family 17 member 6a)
- slc17a7a (solute carrier family 17 member 7a)
- slc17a7b (solute carrier family 17 member 7b)
- slc4a2a (solute carrier family 4 member 2a)
- slc4a2b (solute carrier family 4 member 2b)
- trpa1a (transient receptor potential cation channel, subfamily A, member 1a)
- trpa1b (transient receptor potential cation channel, subfamily A, member 1b)
